# L-glutamate N-acetyltransferase activity, acting on acetyl-CoA as donor

Organism: Aspergillus nidulans FGSC A4
Source: Gene Ontology annotations
Aspect: molecular function
Evidence codes: IBA biological aspect of ancestor; IEA electronic annotation

Catalysis of the reaction: L-glutamate + acetyl-CoA = N-acetyl-L-glutamate + CoA + H+.

Genes annotated directly (2):
- ornA: enables, IBA; IEA
- arg2 (acetyl-CoA:L-glutamate N-acetyltransferase): enables, IBA; IEA

Identifier: GO:0004042
Synonyms: acetyl-CoA:L-glutamate N-acetyltransferase activity
Parent terms: is a L-amino-acid N-acetyltransferase activity
